# NuA4 histone acetyltransferase complex

Organism: Homo sapiens
Source: Harmonizome dataset GO Cellular Component Annotations 2025
Set type: cellular component
Association: gene-cellular component associations from curated gene annotations
Measurement: association by literature curation

A complex having histone acetylase activity on chromatin, as well as ATPase, DNA helicase and structural DNA binding activities. The complex is thought to be involved in double-strand DNA break repair. Subunits of the human complex include HTATIP/TIP60, TRRAP, RUVBL1, BUVBL2, beta-actin and BAF53/ACTL6A. In yeast, the complex has 13 subunits, including the catalytic subunit Esa1 (homologous to human Tip60). (Gene Ontology, GO_0035267)

Genes (30):
- KAT5 (lysine acetyltransferase 5)
- ACTL6B (actin like 6B)
- ACTL8 (actin like 8)
- POTEJ (POTE ankyrin domain family member J)
- YEATS2 (YEATS domain containing 2)
- MBTD1 (mbt domain containing 1)
- MEAF6 (MYST/Esa1 associated factor 6)
- EPC1 (enhancer of polycomb 1)
- RUVBL2 (RuvB like AAA ATPase 2)
- MORF4L1 (mortality factor 4 like 1)
- POTEE (POTE ankyrin domain family member E)
- TRRAP (transformation/transcription domain associated protein)
- MSL3 (MSL complex subunit 3)
- MRGBP (MRG domain binding protein)
- RUVBL1 (RuvB like AAA ATPase 1)
- POTEF (POTE ankyrin domain family member F)
- BRD8 (bromodomain containing 8)
- MSL3B (MSL complex subunit 3B)
- MORF4L2 (mortality factor 4 like 2)
- KAT8 (lysine acetyltransferase 8)
- YEATS4 (YEATS domain containing 4)
- ACTBL2 (actin beta like 2)
- POTEI (POTE ankyrin domain family member I)
- ACTL6A (actin like 6A)
- ING3 (inhibitor of growth family member 3)
- DMAP1 (DNA methyltransferase 1 associated protein 1)
- ACTG1 (actin gamma 1)
- EPC2 (enhancer of polycomb 2)
- EP400 (E1A binding protein p400)
- VPS72 (vacuolar protein sorting 72 homolog)

Link: http://amigo.geneontology.org/amigo/term/GO:0035267
